Organism: Homo sapiens
Source: miEAA, miRPathDB GO Biological process mature

microRNAs (2):
- hsa-miR-133a-3p
- hsa-miR-494-3p

microRNA set: cellular response to cAMP
